Organism: Homo sapiens
Source: Enrichr library HuBMAP ASCTplusB augmented 2022
Set type: marker genes of a cell type
Resource: https://hubmapconsortium.github.io/ccf-asct-reporter/

Genes (101):
CLEC10A, CD2, PRELP, C7, ACTG2, A2M, CD53, PLN, SELP, TRPC4, IGHG3, WSCD2, CSF1R, IKZF1, P2RX1, LCP2, IGLC2, ABCA8, JCHAIN, PRRX1, LAPTM5, GJA4, PLEK, FOXF1, OGN,
SYNPO2, RASL12, GIMAP7, ATP1A2, MYOCD, CD48, JAML, VSIG4, TPSAB1, DES, LILRB2, SHISA6, MYH11, CMKLR1, CCL4, AIF1, ISLR, GIMAP8, LMOD1, COL1A2, ACKR1, IRAG1, ECRG4, PI16, P2RY13,
C1QTNF7, MS4A4A, TCF21, MASP1, SPARCL1, CPXM2, IGHA2, IGHA1, TYROBP, SFRP2, FCGR3A, C1QC, RNASE1, CD3E, GIMAP5, ACTA2, GSTM5, WDFY4, IGKC, SGCA, SULF1, SFRP4, TMEM273, SCN7A, CNN1,
IGHG2, SRD5A2, CPA3, GPR34, RAMP3, COL15A1, IGLC1, MAOB, PLVAP, RSPO1, PDZRN4, PODN, DCN, ZNF423, MPEG1, C1QB, ITGA8, LDB2, GIMAP4, CD93, REM1, MXRA5, C1QA, IGLC3, MRC1,
POSTN

Gene list: Smooth Muscle Cell Of prostate - Prostate Gland
